# regulation of lung blood pressure

Organism: Xenopus tropicalis
Source: Gene Ontology annotations
Aspect: biological process
Evidence codes: IEA electronic annotation

The process that modulates the force with which blood travels through the lungs. The process is controlled by a balance of processes that increase pressure and decrease pressure.

Genes annotated directly (1):
- bmpr2 (bone morphogenetic protein receptor type II): acts upstream of or within, IEA

Identifier: GO:0014916
Synonyms: regulation of pulmonary blood pressure
Parent terms: is a regulation of blood pressure
